abnormal coronal suture morphology
Mus musculus, Mouse Genome Informatics, Mammalian Phenotype annotations of single-gene genotypes

any structural anomaly of the dense, fibrous connective tissue joint between the parietal bones and the frontal bone

Identifier: MP:0003840
Synonyms: abnormal frontoparietal suture morphology
Parent terms: is a abnormal cranial suture morphology
Child terms with annotated genes: absent coronal suture (1); wide coronal suture (3); coronal suture sclerosis (1)

Genes whose perturbation gives this phenotype (10):
- Fgfr3 (fibroblast growth factor receptor 3): Fgfr3<tm1.1Aomw>/Fgfr3<+> PMID:19086028
- Mmp2 (matrix metallopeptidase 2): Mmp2<tm1Ito>/Mmp2<tm1Ito> PMID:17400654
- Fgfr2 (fibroblast growth factor receptor 2): Fgfr2<tm3.1Lni>/Fgfr2<tm3.1Lni> PMID:12135917
- Ift88 (intraflagellar transport 88): Ift88<Tg737Rpw>/Ift88<Tg737Rpw> PMID:12701101
- Tmem53 (transmembrane protein 53): Tmem53<em1Ikeg>/Tmem53<em1Ikeg> PMID:33824347
- Lmnb1 (lamin B1): Lmnb1<Gt(XA130)Byg>/Lmnb1<Gt(XA130)Byg> PMID:15232008
- Itgb1bp1 (integrin beta 1 binding protein 1): Itgb1bp1<tm1Ref>/Itgb1bp1<tm1Ref> PMID:17567669
- Vegfa (vascular endothelial growth factor A): Vegfa<tm1Pec>/Vegfa<tm1Pec> PMID:12539040
- Lmna (lamin A): Lmna<Dhe>/Lmna<+> PMID:20376364
- Kat6b (K(lysine) acetyltransferase 6B): Kat6b<Gt(pKC199)1Pgr>/Kat6b<Gt(pKC199)1Pgr> PMID:10821753

Further genes annotated to more specific terms (4):
- Ibsp (integrin binding sialoprotein)
- Gdf6 (growth differentiation factor 6)
- Ednra (endothelin receptor type A)
- Tbx1 (T-box 1)
